Gene set: TG(16:1(9Z)/20:3(5Z,8Z,11Z)/20:4(5Z,8Z,11Z,14Z))
Species: Homo sapiens
Database: Harmonizome dataset HMDB Metabolites of Enzymes
Link: http://www.hmdb.ca/metabolites/HMDB48688
Set type: metabolite
Association: protein-metabolite associations by manual literature curation
Measurement: association by literature curation

Genes (34):
APOA5 SLC27A1 PNPLA4 CES1 LIPF CPT2 MTTP APOA4 CETP APOE APOB PLB1 CD36 LPL MGLL PNPLA3 CPT1A CEL LIPA APOA1 MOGAT1 PNLIPRP1 MOGAT2 DGAT1 LIPG
P4HB MOGAT3 CPT1B PNLIPRP2 LIPC DGAT2 PNLIP LIPE APOC3
